GO term: hydroxycinnamoyltransferase activity
Species: Arabidopsis thaliana
Database: Gene Ontology annotations
Description: Catalysis of the transfer of a hydroxycinnamoyl group to an acceptor molecule.
Identifier: GO:0050734
Parent terms: is a acyltransferase activity, transferring groups other than amino-acyl groups
Child terms with annotated genes: O-hydroxycinnamoyltransferase activity (1)
Aspect: molecular function
Evidence codes: IDA direct assay

Genes annotated directly (2):
- DCF (HXXXD-type acyl-transferase family protein): enables, IDA PMID:22158675
- RWP1 (HXXXD-type acyl-transferase family protein): enables, IDA PMID:19846769

Further genes annotated to more specific terms (1):
- HCT (hydroxycinnamoyl-CoA shikimate/quinate hydroxycinnamoyl transferase)
